Curated Gene Ontology annotations of one organism
Evidence codes: ISS sequence or structural similarity

melanin biosynthetic process (biological process, GO:0042438)
- ASIP (Agouti-signaling protein): involved in, ISS

negative regulation of adenylate cyclase-activating G protein-coupled receptor signaling pathway (biological process, GO:0106072)
- ASIP: involved in, ISS

extracellular region (cellular component, GO:0005576)
- ASIP: located in, ISS

mitochondrial inner membrane (cellular component, GO:0005743)
- COX8A (Cytochrome c oxidase subunit 8A, mitochondrial): located in, ISS
- COX6C (Cytochrome c oxidase subunit 6C): located in, ISS
- COX7C (Cytochrome c oxidase subunit 7C, mitochondrial): located in, ISS

plasma membrane (cellular component, GO:0005886)
- MC1R (Melanocyte-stimulating hormone receptor): located in, ISS

receptor antagonist activity (molecular function, GO:0048019)
- ASIP: enables, ISS

type 1 melanocortin receptor binding (molecular function, GO:0070996)
- ASIP: enables, ISS

Organism: Macaca silenus
